Organism: Homo sapiens
Source: GTRD 20.06 (part 3 of 5)
Method: at least one ChIP-seq meta-cluster of the factor in the promoter, -1000 to +100 bp from the transcription start site

Bound genes, continued:
CSRNP2, EDEM3, URGCP, ZNF549, RABAC1, SLC25A19, ATF7, MIR8063, ZNF892, TPRN, MKLN1, BRAP, KIF11, FRG1CP, FBXO17, PIBF1, DUSP12, LOC105376060, VSIG10L, PGAM5, FZD2, AKR7A2, INTS6L, FBRS, ZMYM5,
DDX18, AC127024.2, RHBDF2, HSD17B12, FGF6, EFR3B, TAF4B, DCN, ENSG00000283263, NINL, RPL21P25, MIR3928, LOC101927793, AKT1S1, ZNF37A, PSMD6, MYL6B, LOC105377134, MANCR, RNASEH1, DMWD, AKAP9, MED12, GFM2, ENSG00000234771,
PRDM11, LINC01104, C1orf35, WSB2, PRDM1, ZNF492, CKLF-CMTM1, IMP3, ENSG00000229334, NCKAP5L, SIN3B, KIRREL3, SEC22B, ENSG00000260350, HEATR1, ERAP1, ENSG00000233871, ENSG00000270024, CD164, FNDC4, ACBD7, PMFBP1, AL392083.1, RNF32-DT, PMPCB,
DNAJB11, PI3, KIAA0930, NOS1AP, FHL1, ENSG00000223546, DDA1, KLHDC4, ALDH16A1, SPG21, AL355803.1, PTGES, CPD, MSH2, ENSG00000269954, RPL26L1, BFSP1, PART1, OLFML2B, GLUD1P3, EFNA4, AL160291.1, ENSG00000213046, SORBS2, SEPTIN7P2,
ENSG00000252787, ENSG00000250105, ENSG00000266865, ENSG00000269388, TSPAN19, UBASH3B, LRRC37A5P, EPC2, APBB2, UNC79, KIAA1328, TMEM150A, ENSG00000283625, ERMAP, STK36, CCL4L2, MIR3619, PDE4C, TYROBP, GGT7, SIPA1L1, ZNF76, ITFG2, ENSG00000224063, NUCKS1,
GXYLT1, ENSG00000278957, ZBED8L, RNU6-616P, SEC31A, ERCC1, PLA2G4D, USP11, RAD9A, KAT7, PARP1, RN7SKP125, CELF4, NCAPD3, WWP2, ATMIN, ENSG00000227854, TMPO-AS1, SPOP, BCAR3, ZDHHC24, LOC105370489, GDPD4, RPL6P28, ETV5,
BEAN1-AS1, AC022535.1, CAPN7, ENSG00000232909, MAP2K5-DT, SRPRA, OPTN, ENTPD1-AS1, MTHFR, TRPM1, ENSG00000278993, BRIP1, AURKAIP1, IL36G, SLX4IP, NOM1, MAMDC2, FAM234B, INTU, RN7SL181P, SMCO4, NDUFS4, C1orf56, TSC22D1-AS1, ING3,
PSMB3, CDH1, RNF38, MRPL48, TTC23, AL024474.2, HIKESHI, AKAP13, ZNF56P, MED4, ATL3, SRGAP3, SEC24A, LDLR, ENSG00000279650, UROD, SDAD1, MC3R, MYO10, EPHX3, ENSG00000233825, LPAR1, NNT, ZNF121, MPHOSPH10P1,
ITGAV, LINC01973, ENSG00000258563, ZIK1, PCTP, SIX1, SLC39A14, TAF3, UBE2V1P4, ENC1, ENSG00000246334, PRIMPOL, ENSG00000255267, RN7SKP122, ZNF692-DT, Y_RNA, ARAF, AC012055.1, ENSG00000231188, TMEM243, BLOC1S6, SLC39A13-AS1, SYNPO2L, SLC30A6-DT, SNORD12B,
TCEANC2, ENSG00000218180, SMG5, TRAM1, CRYBG2, CALCOCO2, AC008147.1, NAALAD2, ABCC5, ALG9, ENSG00000251569, PRRC2C, ENSG00000267740, KIAA1191, ATF6-DT, GHITM, TUB, UBTF, KCNIP3, TMEM139, ENSG00000231150, ENSG00000186301, RNLS, ERCC4, ZNF543,
TEX14, DUSP18, ENSG00000279407, RPS5P5, AC100778.3, CPLANE1, ENOPH1, HSD17B14, ENTREP2, LINC00426, ENSG00000279362, AC067751.1, GLIPR1L2, MIR4725, DST, GLS, CLASP2, MED13, MMP28, CAT, ABCB6, RNU6-433P, GRK6, C6orf52, TAF6L,
FASTKD2, LINC00706, HEXA, TPD52L1, GNB4, NR2C2AP, USP20, VAT1L, CAMSAP2, CEP350, ZNF433, PSD3, RIMKLB, CCL20, AC010519.1, PHPT1, LARS2, KLK8, ENSG00000261804, ANKRD34C-AS1, AC007493.2, ENSG00000260018, HDDC3, POLH, POLR3E,
LINC01829, PLEKHG4, VPS51P18, H3-3B, ENSG00000196741, SPHK1, ENSG00000279306, TTTY14, APBB1, CLSTN1, TROAP, MIR4259, TEX9, ZNF787, SYNJ2BP-COX16, PDK1, DPM2, RIOK3, PYGO1, USP35, H2AX, RNU11-5P, RASGEF1A, H2AC8, NUMA1,
ENSG00000281657, EIF3B, RNF138P2, AMER1, LINC01234, TMED5, TM4SF1-AS1, GPR162, TBX21, ZFYVE19, KRT4, GATA3, TTLL3, ENSG00000279881, PICART1, LINC01605, RNU6-842P, FIRRM, TIRAP-AS1, ALOX12B, ENSG00000234571, FAM162A, MORN3, AC005759.1, NUP58,
RABEPK, GNB5, ZDHHC12, AC025262.1, DRAM2, DHX32, SLC4A1, NEU1, ENSG00000215296, ZSCAN5A, LURAP1L, RGS12, FCF1, TCF7L2, USP6NL, FBXL9P, NFIX, RPN1, CAPN10-DT, IPO7, ENSG00000225675, PTPA, ASAH2B, NEIL1, ZBTB12,
PLIN3, LAMTOR5, EML2-AS1, OSBPL9, AC002310.2, ENSG00000262633, OXNAD1, AL162151.1, ENSG00000272556, ENSG00000276067, ZDHHC1, VPS37B, MAPK8IP2, RBBP6, COQ3, C11orf21, DLG3, H2AZ2-DT, FNTB, PYROXD2, RANBP17, CMTM6, ENSG00000283151, RNU6-293P, KIF3C,
CPSF4, HSF2BP, ENSG00000250770, AC009950.1, ZNF706, HSPD1, LOC124900421, RIBC1, ENSG00000234233, ENSG00000196085, RPS19BP1, GLIPR1L1, ZNF227, AC022916.4, ENSG00000233203, DCXR, GCLC, CLP1, BAZ1B, TMC7, DAGLB, TUT1, PHOSPHO2, AC109597.2, ZNF230,
LINC01805, LOC124900375, MCM9, RNU5F-1, ENSG00000277269, ATP6V1E2, LINC02912, RN7SL636P, XKR6, LIAT1, UBXN2A, SLC27A3, COL12A1, TEDC1, IFI27L1, ALOXE3, ENSG00000240477, TRBV13, LOC100507053, CNR1, CDKL2, MYL12-AS1, OST4, PI4K2B, RNF217,
RNU6-919P, ENPP3, ENSG00000262583, LOC101927269, AC114489.1, CCN5, APOLD1, CNBD2, DENND4C, VPS52, ENSG00000225880, PARP6, SKIDA1, MRC2, ENSG00000259467, DNAJB9, LONRF1, ARID1B, PRICKLE1, LINC00112, ZNF486, POLR3B, GRB10, MYCBP2, NOBOX,
VASP, CRY1, LINC01990, CKAP2, Z98200.1, NQO2-AS1, RPL27P3, ENSG00000257252, SYPL1, SHC1, RADIL, ZNF22-AS1, AHCY, NIBAN1, AIM2, TIMM44, ENSG00000261220, UBN2, ENSG00000133961, STAU1, LOC105375992, LINC00881, TTC9-DT, FAM21EP, ENSG00000267239,
ZNF302, PDLIM1, AC003102.1, ENSG00000267144, HUNK, ARHGEF2, HERPUD1, HSPA2-AS1, EPG5, LOC730338, ATP2C2-AS1, ANKRD17, ENSG00000271576, ARHGAP12, ATP10D, CALD1, RAB39A, CCNYL1, ERG28, ESR1, LACTB, CCDC106, CDC20, H3C9P, PHF23,
MISFA, APTX, AGPAT1, SPART-AS1, ENSG00000120709, CPEB4, ZPLD1, CLN3, HNRNPR, CAPS2, ARL8B, SLC25A23, KMT2A, TM2D1, AC009403.2, NUP35, AC011005.4, CAP2, WRN, ENSG00000279069, SFI1, LEMD3, C10orf90, EIF2AK2, MAFG,
EIF3F, HDAC5, SRRM2, AP003068.1, RN7SL3, ATP6V1G2-DDX39B, RN7SKP91, LINC01260, CD163L1, NOC3L, ELAVL4, BAG6, LGALS4, NR2F2, AC008572.1, UBL7-DT, MTCO2P4, ASB8, SMYD3, NLRP1, ZBTB10, AC022113.1, UBE2L6, AASDHPPT, SYTL1,
PRPH, BOD1, ATAD3A, RAP1GAP, ENSG00000269546, FASTKD1, AGPS-DT, ZNF689, RBIS, ENSG00000258620, PARP4, ENSG00000235297, RGL1, BHLHE22, RNPC3P1, BAD, DZIP1L, ARHGEF3, ZNF619, ENSG00000249673, ZXDB, TCP11, PHACTR3, DYNC1I1, CDK6,
TOE1, TOR1AIP1, LOC105375638, RNPEP, STX16, GRIK5, LINC02418, RPS6, TMEM121, RNA5SP496, ENSG00000214439, HERPUD2-AS1, CGN, ENSG00000279300, ENSG00000243193, SLC44A1, CDC26, MGAT4B, YJU2B, TGFBR2, KCTD20, CLTB, ABLIM2, SLC35F6, LOC105274304,
RNU6-1105P, LOC102723834, NUP155, HROB, ENSG00000251508, KLRK1, SEC23B, ZNF487, CEBPB-AS1, EFEMP2, SIK2, FCMR, ENSG00000255921, LRRC28, C8orf82, CSTPP1, CORIN-AS1, PHOX2A, DAAM1, MIR5708, KBTBD8, ANKRD11-AS2, ENSG00000204685, ZFP57, LRRD1,
EXOC2, AL137224.1, AL117378.2, TRAF5, SGPL1, PDIA3, AC008676.1, SH3GLB1, COX17, DDX39B, AP000892.1, AL353708.1, LINC01322, OCSTAMP, COPS2, NARF, ADAD2, FRG1, KMT5B, LINC01012, CHTF8, GPR35, ZNF251, RNF166, CWC25,
AMZ2P1, FGF14-AS2, RBM15-AS1, SEPTIN7, MRPS2, ENSG00000205682, LOC283038, BLNK, ZNF783, ENSG00000176700, HMGN3-AS1, GALNT7, USP45, ZFP82, NINJ2-AS1, AC103925.1, AC243965.2, GINS3, CLBA1, TOP3B, DIABLO, SF3B4, ENSG00000279122, MMP17, AC093083.1,
TAT-AS1, FUCA1, ZNF319, LONP1, TOMM40L, AC021016.3, STK3, NLRX1, SATB2, TMC6, ZNF696, RUNX1T1, SEPTIN7P13, RFC1, CEP55, CAPG, FBXL13, NDUFB7, YWHAE, VTCN1, ENSG00000186184, N4BP3, ENSG00000259363, RNU6-189P, BACC1,
CRPPA-AS1, YME1L1, CALHM5, KLF11, VPS25, GATM, AC018926.1, DERA, XRCC1, PCDH7, PIM1, GATB, FKBPL, ENSG00000227227, XNDC1N, PLA2G4C, ADPRM, AL513314.1, TONSL, PKD1L2, DUSP19, TCAIM, FGF16, C10orf95, GPATCH4,
ZNF473-AS1, SOAT1, DPP3, ZCCHC3, TMX2, SEMA3B, RRN3P1, COX7C, HOMER2, BRSK2, IRF2BP1, DKK3, SLC25A21-AS1, GM2A, SPRTN, DONSON, GPRASP3, AC087521.1, AL353651.1, RPL29P34, MINDY1, TEAD1, SEC13, CAST, ENSG00000278388,
GDAP1, ELF1, ENSG00000261553, RNF227, OVOL1, CNOT7, CPNE5, PTGER4, ENSG00000223725, ARHGAP40, AC006116.9, AL162386.2, RETREG2, NAP1L4, C15orf40, ITIH4, LSP1, ENSG00000237352, AP4B1, GPR19, SMC2, GLI2, NIFK, SNX10, ENSG00000279353,
COA1, BBIP1, GAMT, MIR205HG, AL133297.1, ENSG00000251131, AC106874.1, PPIAP68, BAX, HRH1, SPOCK1, FANCI, AC124067.4, CENPF, MKRN1, KCP, RPS6KB2, SH3GLB2, P3H2, AP1AR, CASP1P2, GNL1, BX322234.2, AL359710.1, LINC00189,
RNPS1, TXNL4A, ZSWIM9, ENSG00000255723, ACTN1-DT, PCLO, MRI1, B3GAT3, ITGB1, PKP4-AS1, BANP, MAP2K3, ENSG00000250264, CALHM4, DKK2-AS2, ZNF782, MIR151B, ZNF143, FN3KRP, ZNF35, LAT2, CCDC9, AL592166.1, TAF1D, SEMA4C,
SNORD53B, ALG5, ENSG00000230313, TMEM179B, PHLPP2, ENSG00000259720, C5AR2, FO704657.1, ENSG00000228252, TULP1, AMMECR1L, PTAR1, DRC8, ENSG00000265342, THAP8, DHX29, LNX1, FOXJ2, GJA3, SYCE1L, AL136985.1, AC135050.4, UFSP1, ENSG00000245330, SCFD1,
AC073508.3, STX16-NPEPL1, ENSG00000260702, SSH2, ENSG00000213297, RNPC3, NPTN, LRRC8B, WSB1, TOB1, SNORD55, TRAF4, RNU5B-4P, SH3D19, ADH5, CASKIN2, ENSG00000213786, RNF44, PTAFR, MLH1, MIR30A, STK4-DT, LOC105375743, SPATA2L, AC011840.2,
YBEY, PDCD5, LSM7, ATF7IP2, STAT2, ENSG00000267725, IPO9-AS1, KLF2, RPS6KL1, AL031587.2, LINC02028, TBC1D4, RPS7, TNIP1, WWC2-AS2, AC243829.1, AC027682.4, CD58, MTA2, MRPS24, PHYKPL, HSP90B1, TENT2, H2AC21, MED19,
TNS3, PTEN, MFAP4, EEF1DP1, GRIA2, RNU6-789P, CYTH1, H4C4, NEBL, DLL4, GFOD2, TECPR1, DIAPH2, FAM167A, ENSG00000280129, AC080129.1, NOL12, QKI, AHCYL1, BASP1, CEP126, KDSR, CD22, AC009118.1, IRAG2,
ATF6, CCDC8, ENSG00000178457, ENSG00000269476, CYP1B1-AS1, PIKFYVE, SLC39A6, PADI2, HDGFL3, MAP3K6, MCTS1, ANG, ENSG00000105793, LINC02579, NMRK1, CEP85, TMEFF2, RAB7B, ERLN, AL512598.1, PSMB2, BTG3-AS1, RNU6-605P, PAF1, ENSG00000259404,
KIF1C, MARCHF7, PIWIL2, SPRY1, ENSG00000240875, SH3BP4, LRIF1, ENSG00000272250, HERPUD2, S100PBP, SPECC1L-ADORA2A, PXN-AS1, CFAP276, ZNF813, ENSG00000280893, MANEAL, ANKRD13A, ZC3H7A, PLD2, LILRA2, VCP, CIMIP6, ENSG00000258999, LINC03052, MAP3K7CL,
BRAF, HHIP, PCSK4, GDF15, PDRG1, PIGB, SLC60A2, ENSG00000283196, RMC1, STX6, AC005387.2, HTR2B, COG8, ZNF746, ENSG00000280161, CHCT1, EIF5, UBTD2, RPS12, MED20, ENSG00000277142, TIAM2, NECAP2, TMEM164, SRRM1,
ATP1A3, FRMD5, ABCD4, PPP1R3C, MTRFR, RINT1, CRISP3, THAP10, TBCC, MAP3K4, MIPEPP3, CLDN1, ROCK2, VLDLR-AS1, DNAJA4, MTHFD2L, ENSG00000271741, VMA22, MIR4458HG, CHCHD5, AL360219.1, ILRUN-AS1, MARK2, ZFP69, RPGRIP1,
ENSG00000244513, DCTPP1, LCE1E, ENSG00000272894, KIF23-AS1, PHKA2, CSTF3, WDR13, CWC27, AL590666.1, NUP205, TMSB15B, FOSB, COL8A1, ZNF182, GPR17, NKAIN1, LOC102724624, SIAE, ENSG00000249259, SULT1E1, ENSG00000260572, PSMD9, RNF115, ENSG00000279754,
TRIM45, AC016556.1, VSTM5, WHAMM, MBD6, ENSG00000283390, ZBTB2, BCORL1, MYO18A, LSS, SPACA5, MARCHF2, OXR1, SHKBP1, PIGL, CYB561, KRT75, HOXC-AS1, ENSG00000273270, SLC25A46, ENSG00000243538, AC020922.4, CDH3, SIRT5, PRMT5-DT,
MIR5588, EVC, ZNF781, PI16, AL392172.1, LIMD1, UBE2V1, PNLIPRP3, GAK, ERP27, ELN-AS1, PPAT, ANP32A, CCSAP, DGUOK, UAP1, GOLGA4-AS1, ENSG00000249806, MESP1, HNRNPD, RNY1P9, ENSG00000277809, ACP6, FNDC3A, AP5Z1,
NDUFA8, TRERF1, MCCC2, NELFB, SMAD1, BRMS1L, TXNIP, STEAP4, ENSG00000224093, CCNG2, ZBED8, SCML4, TSLIG1, LSM11, SNX29, RNVU1-34, ENSG00000254678, PEX19, ENSG00000261067, EPB41L4A-DT, HLTF-AS1, GAS2, IFRD1, RNA5SP180, PTGR1,
TRMT1, AC100830.2, MAPK8IP1, MALT1-AS1, VPS72, AC009127.1, CPA6, PPP1CB, THBS3-AS1, EIF5B, ZEB2, PEF1, RAP1B, NDUFC2-KCTD14, AL049569.1, ENSG00000254054, PPA1, RPS23P10, RBFOX3, EBNA1BP2, AC133961.1, AZIN2, PFDN4, FAM53B, AL512380.2,
SYT9-AS1, AC040914.1, SERTAD1, ZNF433-AS1, LPAR2, ENSG00000230834, LINC02762, ENSG00000224505, ENSG00000279526, SUCLA2, ENSG00000229498, FGFR2, GPN1, LOC105376805, ERGIC2, CCDC124, PLEKHG5, ENSG00000265008, FAM25C, LINC01686, ZNF439, TMEM143, BRMS1, UBE2D4, MAPKAP1,
CDKN3, TSGA10, POLR3GL, ALG10B, COL26A1, LARP7, ENSG00000280104, NAALADL2, ENSG00000250592, POLR2F-AS1, DZANK1, EOLA1, NDE1, DRGX, POLK, IFITM9P, RAD51B, TLE1, AP3B1, ENSG00000283563, MIR548AW, MAFB, COASY, RFT1, AHI1-DT,
ELOVL1, LACTB2-AS1, LINC02453, HBS1L, ENSG00000279901, BICRA, ENSG00000265888, BCS1L, ENSG00000229647, TP53I3, LOC101927609, TAF1B, RAB13, ENSG00000255159, TMEM74, GJA1, AMOTL1, AC073050.1, STYXL1, H4C8, NEDD9, RARA, TRIM11, MT-ND5, ZNF566-AS1,
CETN3, HM13, AL161638.1, MAP4K3-DT, ENSG00000278144, FRMD4B, ENSG00000259215, CDH5, LAPTM4A, ARHGAP17, CD53, AP000821.1, MPZL2, AC069185.1, SUV39H1, AC006449.6, FOXP4-AS1, YAE1, AC135048.3, SDHAF3, PLCH1, RNU6-411P, FABP6, MIR589, PRUNE1,
GRIFIN, AC004803.1, AFG2A, ENSG00000277444, ATP6V0D1-DT, MIR130AHG, PSMG2, CEBPG, NDUFAB1, CENPT, CRYZ, AL157400.3, HSPA12A, PAFAH2, MAL2, C1QTNF1-AS1, NUDT3, DBH, PEPD, ENSG00000236277, ENSG00000228481, ESRRA, ZNF672, RNU6-554P, RUFY4,
GEMIN5, CWF19L2, MRFAP1L2, RASSF4, C1RL, ENSG00000230385, FBN3, FKRP, ZNF668, CORO2B, SLC45A3, AC092944.1, SNU13, GLIS3, MRFAP1, RIN3, COX19, ARHGEF12, ARL6IP1, BCL3, FAM9B, SCAND1, ADNP, GATA1, VWC2L,
ENSG00000262777, ERGIC1, MTRF1, MAST1, PARD6B, RNASE11, RPL38, RN7SKP192, CAPN1-AS1, AL162412.1, STX8, IFT172, C2CD3, OPN5, AC005546.1, CCDC184, FER1L6-AS1, MPLKIP, VGF, CHST15, WDFY1, ENSG00000279850, ENSG00000158482, TLL1, TMEM119,
SHISA8, PSMD8, NAA50, POR, SREK1, LSM8, DUSP13B, MYL6, ATP8B1, AARS2, LOC124903956, AC090912.1, KCTD5, ROCK1P1, RUMY1, H2AC17, ENSG00000283549, MCEE, ARMH1, PIGR, ENSG00000251484, AHCTF1, HAUS5, EIF1, GTF2F1,
THOC1, NIT1, C19orf84, ENSG00000273571, KCNB1, TSHR, TNK2, DACT3, RETSAT, ENSG00000266984, MARCHF4, ENSG00000242073, TEF, BCYRN1, GAREM2, PPP1R35-AS1, PHLDB1, ENSG00000250622, NGEF, ENSG00000265815, WDR20, GTF2E2, ENSG00000277755, ARPC5L, GNPNAT1,
ENSG00000260247, KCTD12, IRX1, ZSWIM3, LINC01192, PEAK1, LOC124900275, MIR345, TSHZ1, ENSG00000249352, TFB1M, SOX6, PRPF39-DT, CCDC191, LINC01111, PI4KA, ARRDC3, SMAP1, GORAB-AS1, PGM5P2, TM2D3, PRRC2B, NFATC2, CROCC, LOC101927845,
RNY3P16, ENSG00000279929, ENSG00000277967, TPBG, THAP9-AS1, KANSL3, TTBK2, KATNAL1, AC108482.1, MIR365BHG, PLEKHH2, DNAJC27-AS1, REV3L, MAD1L1, LOC124909425, RN7SK, MIR4754, PRKAR2B, GSTM1, CCDC159, BBLN, LENG1, CPEB2, HS3ST2, PEBP4,
KCNJ11, RGS6, ADAMTS9-AS1, LOC105372480, TNFRSF12A, KIAA1143, ACAP3, HMGA2, AC124861.1, FAM111A, RAB8A, CCAR2, TEX2, ENSG00000268230, ZNF10, SERTAD2, COX10, CEBPA-DT, RNU7-90P, AL357033.3, GNB1, ANKRD28, IKBKE, FAM47E, ENSG00000203761,
ENSG00000214289, WDR82, H2AZ1, KIAA1217, MT-ND6, DAP-DT, LINC00685, SVIP, LTBP1, TM4SF1, SAR1B, CBR1, CLCN3, MPC1, RNU6-560P, MINDY3, NAPB, NUP42, UBE2Q1, MT-ATP6, SESTD1, FDXACB1, CCDC121, EGR1, SELENOF,
ENSG00000273155, HCRTR1, ZNF687-AS1, RPA2, BCL6, AC111152.2, SPIN4, STX1A, PLEKHM3, TUBG1, ENSG00000235084, ZMYND8, AL359397.1, ENSG00000204860, LRRC8A, RBFOX2, CNNM4, LINC01700, RPLP0P12, DEK, ENSG00000273654, XRN1, NBPF9, SNHG21, BCAR1,
SHFL, MTCYBP23, LSR, ZNF626, TOR3A, ENSG00000250309, IL4I1, CLTCL1, COX16, ACTA2, USP36, SMPD1, TLE5, AKAP6, COQ10A, KCNC4-DT, FLYWCH1, DENND2C, ENSG00000233255, NTNG1, ENSG00000260341, INTS13, NPB, SOWAHC, VHL,
C1orf220, ENSG00000280044, LRP2BP, POLE, CIRSR, TXNRD1, AKAP3, MAPK8, MT-TE, CCNE1, LOC338694, ARSG, GPI, ENSG00000278013, KDM1A, TRIP4, AC018653.3, TCF12, GTPBP1, ENSG00000264070, LINC00886, RILPL2, CARD16, SLC35B2, SLC16A14,
ENSG00000176654, CTXN2, SYNE2, UNC13D, ENSG00000235115, AC010997.5, DEPDC1, FAM174C, AXL, TMEM258, TMEM201, ACTN4, ENSG00000274396, ITLN2, AC091062.1, ITSN1, PINX1, MRPL20-AS1, ACLY, INSIG1-DT, ZYG11A, ZNF606, JAK3, SIRT4, LGI3,
LAMA5-AS1, LINC01516, ABHD16A, MMP19, CASTOR3P, RFXAP, DLG2, AC008667.3, URAHP, ZSWIM2, NUDT6, FBN1-DT, KRT34, LOC105377329, ENSG00000251535, ZNF571, ENSG00000237980, ENSG00000270866, CFAP97, DANCR, AC007834.1, TXK, RIPOR3, AL021153.1, ENSG00000252139,
CHST12, DUS3L, ENSG00000226853, CCDC38, SMARCD2, ERLIN1, HEY2, DNAJB2, HERC6, ZNF790, AC018495.1, C19orf25, RPL22, GLMP, FXR1, SPINK2, RBM28, ENSG00000229989, TMEM198, MILIP, ID2, RNU5A-1, SUPT4H1, NSA2, RPL27A,
TWF2, ENSG00000267140, FSTL5, ACOT8, MAST2, ENSG00000269038, SNAPC4, AL139099.1, LCMT2, ERICH6, CABLES2, LOC101927572, WBP2NL, LINC02725, ARSD, NOL11, SBF2-AS1, KSR2, CORO1A, ENSG00000256950, INKA2, SETD5, ATXN2, AC008429.3, DGKZ,
THAP1, SIRT1, C18orf54, COPZ2, TRIM59-IFT80, LNCOC1, NDFIP2, FBXO15, PCAT19, CIB4, DYRK1A, AC012065.1, C16orf46, PRKCE, FKBP15, NVL, NR2F1-AS1, MIR3681HG, STK35, GABPB1, KDM2B, TUBB8P1, JAK1, ZNF17, MIR193A,
HSPH1, ADAMTS7P1, ROBO3, SARS2, UGCG, AL731577.2, PPP1R12A, AC091820.2, LOC100507562, SLC36A1, LINC01555, RFESD, ENSG00000244541, MSL3P1, GNB1L, TMCC2, ARTN, MAPK7, AP000347.2, SLC9A9, COL25A1-DT, ALG10, AC026691.1, ENSG00000267334, MIR3678,
FGF14, CHM, PDX1, SMARCA5, ING5, AC074389.3, NCLN, LINC02593, MIB1, AC073263.1, SMARCA4, AGO1, AC006116.6, MIR591, RREB1, STRADB, AC105094.1, KCTD17, TMEM33, ZCCHC24, AKR1B1, TRAF2, GPS1, TMEM208, TRIM47,
CCDC30, PLD1, LINC02366, C10orf67, APC, RPS4Y1, PRKCH-AS1, MARK3, CCDC39-AS1, TNPO3, BBS5, ALDH1L1, ENSG00000232065, RAC3, AC023115.1, GRHL2-DT, BNIP3L, USP15, EEF1A1P8, PUM3, FSD1L, ENSG00000272297, AK8, LINC02093, CHD9,
MAP3K21, SRPK1, CCSER1, NPHP3, AL021878.2, TMEM185A, LINC01250, CAMKMT, ZSCAN31, KAT2A, FXYD5, GCLM, DNAJC18, ITFG2-AS1, MLECP1, AC087521.3, DERL2, ARX, STOM, HOMER1, MAP3K3, MCF2L2, STMN1, ENSG00000251627, SPCS2,
CHURC1-FNTB, SPRED1, DCLK1, LINC01778, TEX264, SYT5, SNORD61, ZNF713, AC092171.4, PPP1R14C, DENND4B, MOSPD3, MCRIP1, TRIP6, ZNF396, CCAR1, MT-TI, PPP2R2A, AC245014.1, ZC3H15, ATP1B3, RCC2, TTLL5, AC026688.2, ENSG00000270868,
BRCA1, CCDC57, CSMD2, MIR4734, AC110285.6, LRP1B, DRG2, ZKSCAN4, DMGDH, ZCCHC8, MIR22HG, SCP2, BPIFB5P, LINC01587, ENSG00000237945, CTBP1, AP4E1, LINC00513, SLC61A1, TTPAL, DPF1, RNA5SP108, ST14, ENSG00000213888, BMP8B,
TSTD1, AC093677.2, GINS2, CBY1, TMEM87B, COA6, SEC31B, AD000671.3, MTHFD1, CKLF, AC068057.1, VPS13A-AS1, DIRC3, ABLIM3, MED22, AC005786.2, ATP5F1E, CFAP68, TMEM259, PPP6C, GABRB3, POC1A, LOC124902860, ENSG00000266904, NCBP1,
LINC00486, VPS13B, EREG, DDIT4-AS1, CELSR1, FAM50B, PMF1, LRRC37A3, LOC780529, FAM107B, G6PC3, PPP1R14B, TOP2B, MRPS31P5, ANKRD37, VIM, STARD9, SNX1, LINC02851, ENSG00000250634, FADS2, LINC01116, ZNF200, LOC283683, JTB-DT,
PLXND1, NR6A1, MAN2B2, ENSG00000214999, UQCRC1, ACADS, ENSG00000267676, EMILIN1, FRS3, SNORD58B, C17orf75, DDX11L10, HAUS6, EPN3, RAP2A, LOC107986277, CLCA4, DHCR7, ADGRF3, PACSIN1, NCKAP1L, RNU4-2, FRG1HP, FAM13A, AC078880.1,
TMC8, EIF3K, DEGS1, SCN2A, ARHGAP45, EFHC1, NOMO3, ENSG00000260899, TXNRD1-AS1, FRK, SNORD104, ALKBH5, ARMH4, TGM5, CHMP1A, LIMCH1, AP001208.1, AC064807.3, CLDN6, PARVB, IKZF5, METTL14-DT, XPNPEP3, ENSG00000148362, LINC01664,
CADM2, AC145285.3, POU2F3, LINC00898, UBE2Q2, SP110, ENSG00000238065, MIR2113HG, AC010632.1, AL009181.1, DNAJC2, AC092807.3, ZNF391, CAPN2, MIR153-1, PEX11G, RNH1, SLC60A1, SLC25A15, LDLRAP1, SNPH, BAMBI, AC106037.3, RNU6-797P, CNDP2,
SMC6, TRIM2, RNU6-7, BIN1, P2RY1, DIPK2A, PSENEN, L3HYPDH, SDC3, AP001267.1, VPS50, SPART, TESK1, SLC1A5, ESCO2, KCNIP1-AS1, UBB, PDCD10, MANF, GOLIM4, SDCBP2, PLXNB2, TARS1, LOC100420647, LARGE1,
NAA60, ENSG00000228782, PAPOLA, ENSG00000279861, RNU2-17P, TMEM134, BTBD2, CEP295NL, CLIP3, LOC105371734, POLR1A, DNMT3B, B4GALNT3, AC242426.3, MIR4466, ENSG00000279713, ESRP2, LINC01128, ENSG00000281635, FCHSD2, ENKUR, FANCA, NISCH, OSTM1, GDE1,
MIR3929, ENSG00000271784, TMEM219, FASTKD3, NAA16, AL161756.1, ENSG00000258711, TACC3, ZNF500, AL445490.1, AREG, ZNF830, STX2, ZDHHC17, AC126773.6, KDM8, ATXN7, KRAS, SMG1P1, ZNF225-AS1, HS6ST1, PREB, ENSG00000233806, MNDA, ZBTB32,
GTF2F2, RN7SL41P, LOC107985579, MAP3K11, VCPKMT, LRRCC1, ENSG00000111780, AL365356.3, DSTYK, CXXC5, ENSG00000279591, RAB11B, LYSMD2, RORB, MIR7854, RBM41, FLJ33534, NPRL3, ISG20L2, ENSG00000256407, SRA1, PRPF38B, ENSG00000259171, WHRN, TNIK,
FUOM, SMG8, H2BC18, FANCG, ENSG00000255144, ENSG00000212127, PRKAG2-AS2, CTNNB1, MRPL54, DRC2, ZNF335, CYP2R1, AC079384.1, TRPC4AP, PPFIBP2, YARS1, CROT, CCDC22, UBA6, CHRM1, SEPTIN8, GPX8, TP53I11, SLC2A6, CXorf58,
SDCCAG8, TAS1R2, MANBAL, DYNLRB2, ZNF791, MTMR4, AP000350.5, NELFA, MIR100HG, ENSG00000257433, ARID3A, ENSG00000251015, GBP6, AC005523.1, EMC7, MIR3926-2, TPK1, LINC01411, LINC02377, TSEN54, LRGUK, ENSG00000232098, TMEM117, TRIM69, TGS1,
SLC9A3-OT1, RMP64, CNIH3-AS2, ENSG00000276528, AL161785.2, ENSG00000279767, FLNB, PPIP5K2, TTL, LOC105376314, PLEKHJ1, AC012508.2, CYLD, EBPL, DGKE, ENSG00000205018, EML5, AC010997.3, ENSG00000261017, GDPD5, AL139288.1, NRSN2-AS1, DMTF1-AS1, CYP1A1, ZNF670-ZNF695,
C1orf167, CUL5, ZNF286A, SLC25A12, ZMIZ1, MRPS12, ENSG00000258044, ENSG00000269514, MAGI2-AS3, MDH1B, SUGT1, GPR158, PABIR1, PYGB, EEF2, WDR77, GDPGP1, TNFRSF21, TBX6, TMEM138, SLC25A40, SMAD4, EML3, LYRM1, MYOM3,
MARCHF6, DUS4L, KRT10, SLC25A1, EIF2S1, HSPA6, ENSG00000145075, RGMB-AS1, SLC43A1, IMP4, MRPL57, ENSG00000280331, ENSG00000223653, ATCAY, ENSG00000219993, ENSG00000227097, LOC105378482, CDYL-AS1, ASPH, RD3, CAMK2D, H2BC6, TUBGCP3, KRTDAP, TAF1C,
ENSG00000227203, MAP1S, ENSG00000226859, AC211476.2, CUL7, STK4, XKRX, YPEL2, DDX10, AC025283.2, LOC100129434, CLEC2A, RNA5SP120, ENSG00000278077, CPB2-AS1, RAD18, WDR33, LINC00853, AGO3, AP2M1, PJA2, NIPA2, SPRING1, RIPK1, PRND,
MAD2L2, UNC50, PEBP1, ENSG00000226314, AC034102.6, MIR6090, ENSG00000281655, ENSG00000279401, CLN8, SLC25A47, VPS26B, CWF19L1, SLC27A5, ENSG00000279809, EGFR, ACTA2-AS1, LOC124904795, TRPC2, PRLR, MAP3K20, PMS2, TMEM232, CAPN12, AC084809.1, SH2D2A,
UQCC1, LGALS3BP, RN7SL182P, CXXC1, TNFRSF11B, ZNF175, KANSL1, LINGO1-AS2, TIMM23, ISG20, AMIGO1, RWDD2A, CDK5RAP2, NBPF1, NDUFAF6, ZXDA, ENSG00000254348, ETNK1, DPYSL2, DKK2, GUCA2B, ATP6V1G2, SOX10, ENSG00000229559, TTC32,
DHX33, ENSG00000176268, TPPP, INVS, NEK3, RPL23AP79, PCDHGA11, TADA2A, ROPN1L, LINC01011, H2BC5, MNAT1, PLCD1, FAU, ENSG00000224031, RAP2C-AS1, UCK2, COX7A2, RTEL1-TNFRSF6B, ENSG00000268133, COL25A1, LINC01470, ENSG00000264630, CHAC2, SH2D4A,
STX18-AS1, ZFP3-DT, SCARNA2, KCTD7, ENSG00000219222, MAGEF1, MAP7-AS1, LCP1, EEF1G, DDC-AS1, ENSG00000276784, LINC02357, UFSP2, RSBN1, RO60, CPPED1, THRA, PPP1R3E, AC012313.9, MATCAP1, B3GALNT2, CPLX3, LINC02118, AC080013.5, PIN1-DT,
POLA2, FNBP4, TM9SF2, SPTBN4, AC092546.1, ENSG00000279937, SP2, TRIML2, LINC01109, ENSG00000273712, FITM2, EIF4ENIF1, ENSG00000279799, MIR4521, HAX1, ZNF324, ENSG00000273701, POLR3A, LENG9, RNA5SP442, METTL18, SFN, PRAG1, SNORD46, FNDC7,
ESPL1, LOC93429, AC080188.1, SPINK4, TAF15, HCG20, AC096536.2, AC011731.1, CAPN11, ENSG00000242759, CSRNP1, RNF13, COQ8B, BPI, ZFP37, SNCAIP-AS3, LOC100130612, GK5, MRNIP-DT, PRSS22, KCTD9, C9orf85, ZNF428, AC108134.2, RNGTT,
METTL25B, BLTP3B-DT, AIFM3, NBPF19, ADAP1, ZNF749, MARCHF8, MTND2P5, HEXA-AS1, NQO1, ILRUN, RPS4XP16, ENSG00000223473, H2AC13, ENSG00000261635, CLHC1, C11orf96, DDX54, ENSG00000179141, NHP2, AL138760.1, ARHGAP1, HMGB1P50, CLSTN3, SPINDOC,
CDA, ENSG00000256077, ENSG00000225642, PDCD7, RPRD2, HPGD, IGFBP7-AS1, ENSG00000254854, LINC01291, STAG3L5P, ENSG00000228044, CEP152, ZFX, ENSG00000217372, C1orf167-AS1, ZNF544, RAD51, TTC28, ANAPC15, COMMD3-BMI1, MMRN1, MCRS1, DDIAS, PCNAP4, SFTA2,
PGRMC1, LOC124902477, TSEN34, ARG2, STIL, RNVU1-2, FBXL4, HELZ, ALKBH7, MRGPRG-AS1, KRT24, USP32, ENSG00000234569, AC037486.1, SGTA, DARS1-AS1, ZBTB35, ZNF234, CLDN8, LINC01762, HDAC10, SEC24C, CLDN12, OSGIN2, AC010319.3,
HYPK, VEGFA, COPB2, KLK11, SETD4, CELF2, C13orf46, NEAT1, GOLGA7, ENSG00000237637, RBAK-RBAKDN, SLC67A2, PRR14, PHF5A, WAPL, RCC1L, SOBP, HNF4A-AS1, RNU6-1145P, COL18A1, SEPTIN9, HNF1A, CCL3, PSME1, HEXD,
ZC2HC1C, LOC105370103, SNORD14D, GIT1, GAL3ST4, PFKFB2, DUSP23, SRP14, NOP58, U2SURP, FAM156A, ENSG00000273812, PCDH1, ACYP2, NOD2, SELENOH, EIF2D, ASS1, ITGA3, SATB2-AS1, ENSG00000233509, BRD10, RDM1, ENO4, YEATS2,
TNFRSF19, ENSG00000263627, SNORD56B, ZNF281, ZNF524, KMT2D, TMED4, ZC3H7B, WDR75, CIAO2A, ZC3H13, ZNF517, LYST, ARFGEF2, ENSG00000271714, CD3E, AL160408.5, ENSG00000261202, STON2, WDR83, BAIAP2L1, TMEM82, RPL30P3, LOC124909376, ENSG00000283299,
CACTIN, NCALD, MIR6860, ZNF365, PLAUR, SLC19A1, BCKDHB, ISG15, RTL10, ENSG00000267858, TSHZ3, TLE2, TRIM9, NHERF1, UBE2Z, NDUFA6, CALCRL, CASP14, ZFP28-DT, MIR7850, S100A8, IQUB, SRSF4, MTLN, BIVM,
RB1-DT, HMGB3P22, ENSG00000241146, ARID5A, ENSG00000230953, PPM1D, SGK1, LZTR1, RNU1-108P, MIOS, SOX2-OT, ENSG00000245904, TMOD3, MYEF2, NKILA, CFAP157, LSMEM1, CCPG1, CEP57, ENSG00000232240, ZNF700, OTUD7A, AP1G1, ZNF229, SDHAP3,
CTNND2, RPS17, FZD4-DT, ENSG00000251675, PHF11, EYA3, TMEM42, VPS37C, ENSG00000236146, ZNF600, MRNIP, OSTF1, XXYLT1, ZGPAT, RPS16P6, AC135895.1, MCM3, MAP4K2, RELB, RBM34, FKBP8, ICAM1, MIR6504, EXO1, USP8,
LYL1, CASP6, NEK5, AC137936.1, HEATR5A-DT, NEGR1, ENSG00000234688, SMARCD1, AL583722.2, TSC22D3, EML6, ENSG00000235354, NPC1, YLPM1, ARHGAP27, MADCAM1, RAPH1, ENSG00000257531, AP001596.1, LINC02282, AC074032.1, DDX5, AC010504.1, AOX1, ILF3-DT,
MICU2, TMEM45A, CLEC4OP, ENSG00000279631, TMEM51, INAVA, FAM13B, PPIL4, AC008083.2, RNY4P6, RAB11FIP1, NFYC, RN7SKP110, ENSG00000236255, ROBO1, AL031710.2, KCNMA1, PSD2-AS1, AC087190.2, SNRNP27, DUSP3, ENSG00000260430, AC239800.2, GPAT4, LINC02572,
ENSG00000260093, ATXN2L, DNAJC27, CRK, AL049775.2, GXYLT2, ENSG00000279357, SPTAN1, ANXA2R-AS1, MIR548C, ENSG00000255427, AKR1C3, MIR152, EMG1-1, MED23, ENSG00000271266, ITGB1BP1, THBS4, DSCAML1, PPP1R7, TMSB4Y, BSPRY, JMJD6, TNPO1, RPS19,
TRAPPC9, BOLA3-DT, ENSG00000232480, LLGL2, DIXDC1, MOAP1, NIPBL, CCT4, SLC1A4, DCAF8, SNHG19, UHMK1, RNU6-611P, SP5, LOC100418723, SQSTM1, ZNF670, ARHGAP25, FBXW9, CEACAM21, VIP, INKA2-AS1, S100A12, HSPE1, TXN2

Factor: RCOR1 (REST corepressor 1)
